Transcription factor: Arnt (aryl hydrocarbon receptor nuclear translocator)
Species: Mus musculus
Database: DoRothEA
Confidence scale: A (highest, curated) to E (lowest, predicted from motifs or co-expression)

Confidence B, positive mode of regulation (10):
Angpt1, Bhlhe40, Cyp1b1, Epo, Esr1, Ldha, Ugt1a6a, Ugt1a6b, Ugt1a7c, Vegfa
